Organism: Homo sapiens
Source: miEAA, NPInter mature

microRNAs (29):
- hsa-miR-100-3p
- hsa-miR-101-3p
- hsa-miR-1249-3p
- hsa-miR-1275
- hsa-miR-128-3p
- hsa-miR-1285-3p
- hsa-miR-129-1-3p
- hsa-miR-129-2-3p
- hsa-miR-1291
- hsa-miR-181c-3p
- hsa-miR-186-3p
- hsa-miR-32-3p
- hsa-miR-328-3p
- hsa-miR-34b-3p
- hsa-miR-369-3p
- hsa-miR-374a-3p
- hsa-miR-374b-3p
- hsa-miR-4276
- hsa-miR-4301
- hsa-miR-4327
- hsa-miR-452-3p
- hsa-miR-548m
- hsa-miR-570-3p
- hsa-miR-612
- hsa-miR-625-3p
- hsa-miR-655-3p
- hsa-miR-663b
- hsa-miR-766-3p
- hsa-miR-938

microRNA set: TMTC2
